Pathway: oleate β-oxidation (reductase-dependent)
Species: Saccharomyces cerevisiae
Database: YeastCyc, ConsensusPathDB

Genes (3):
- DCI1 (putative dodecenoyl-CoA isomerase DCI1)
- SPS19 (2,4-dienoyl-CoA reductase (NADPH))
- ECI1 (dodecenoyl-CoA isomerase)
